# transcription factor TFTC complex

Organism: Homo sapiens
Source: miEAA, miRPathDB GO Cellular component mature

microRNAs (1):
- hsa-let-7a-5p
